Organism: Homo sapiens
Source: miEAA, miRTarBase mature

microRNAs (3):
- hsa-let-7a-5p
- hsa-miR-21-5p
- hsa-miR-26b-5p

microRNA set: CNTRL
